# regulation of retinoic acid receptor signaling pathway

Organism: Xenopus tropicalis
Source: Gene Ontology annotations
Aspect: biological process
Evidence codes: IBA biological aspect of ancestor

Any process that modulates the frequency, rate or extent of retinoic acid receptor signaling pathway activity.

Genes annotated directly (1):
- dhrs3 (dehydrogenase/reductase (SDR family) member 3): involved in, IBA

Further genes annotated to more specific terms (1):
- cnot1 (CCR4-NOT transcription complex subunit 1)

Identifier: GO:0048385
Synonyms: regulation of RAR signaling pathway; regulation of retinoic acid receptor signalling pathway
Parent terms: is a regulation of intracellular signal transduction
Regulates: regulates retinoic acid receptor signaling pathway
Child terms with annotated genes: negative regulation of retinoic acid receptor signaling pathway (1)
